Gene list: abnormal retrosplenial region morphology
Species: Mus musculus (genes given as human orthologs)
Database: Harmonizome dataset MPO Gene-Phenotype Associations
Description: any structural anomaly of one of the key brain regions required for cognitive functions, including episodic memory, navigation, imagination and planning for the future; the retrosplenial region can be divided into three parts, the retrosplenial granular cortex A, the retrosplenial granular cortex B and the retrosplenial dysgranular cortex; each subdivision of the retrosplenial cortex projects to a discrete terminal field in the hippocampal formation (Mammalian Phenotype Ontology, MP_0012489)
Link: http://www.informatics.jax.org/searches/Phat.cgi?id=MP:0012489
Set type: phenotype
Association: gene-phenotype associations from phenotyping studies of knockout mice
Measurement: association by various assays depending on phenotype

Genes (2):
- NPAS3 (neuronal PAS domain protein 3)
- WASF1 (WASP family member 1)
